Organism: Homo sapiens
Source: TransmiR v3, literature

Repressed microRNAs (1):
- hsa-mir-365-1: HUDEP-2, ChIP; PMID 37744176

Transcription factor: BCL11A (BCL11 transcription factor A)
